Organism: Homo sapiens
Source: KEA3, NetworKIN library
Content: substrates predicted by NetworKIN

Predicted substrates (108):
CDC25B, CDK6, BRCA1, PARVA, IRS1, ARHGAP45, MYCN, TNFRSF8, PRL, UCK2, RYR2, CCND3, EGFR, RACGAP1, AKT1, RUBCNL, ALOX5, PRKAR1B, STAT5B, TP53BP1, ESR1, CCNB2, PIN1, MYOD1, YWHAZ,
CASP9, RHOB, NCOR2, FRAT1, GATA1, CENPE, ZFHX3, EP300, MYC, ITGA5, YWHAH, RPS6, FLT3, EVI5, U2AF1, AICDA, PPP1R1B, NFATC2, CDH1, FGD1, GFAP, RBM5, CHEK1, AR, HOXA9,
SND1, MYBL1, ETV6, IL1A, CREBBP, SKP2, STAT5A, ABCG2, YWHAB, KLF5, EIF4EBP1, BCL2, HSP90AA1, SETD2, FOXG1, STARD8, RAF1, HSPA4, BCL2L11, MSH6, FOXO3, JAK3, CDC25A, SERPINA1, FOXO4,
CBX1, RARA, RASGRF2, GFI1, PRKACA, SP1, STAT3, BCL2L1, PRKCD, IKZF1, MCL1, MTOR, METAP2, FOS, ARHGAP5, CBX8, CRYAA, PRPF8, IRS2, TLR4, CDC25C, ATL2, BCOR, FOSL2, NCOR1,
RP1, IL2RA, FAS, FOXO1, ARHGEF17, BAD, NADK, CBX3

Kinase: Pim1 (Pim-1 proto-oncogene, serine/threonine kinase)
